GO term: regulation of arginine biosynthetic process
Species: Rattus norvegicus
Database: Gene Ontology annotations
Description: Any process that modulates the frequency, rate or extent of arginine biosynthetic process.
Identifier: GO:1900079
Synonyms: regulation of arginine anabolism; regulation of arginine biosynthesis; regulation of arginine formation; regulation of arginine synthesis
Parent terms: is a regulation of small molecule metabolic process; is a regulation of amino acid biosynthetic process
Regulates: regulates L-arginine biosynthetic process
Aspect: biological process
Evidence codes: ISO sequence orthology

Genes annotated directly (1):
- Cln3 (CLN3 lysosomal/endosomal transmembrane protein, battenin): involved in, ISO
